Disease: secondary Parkinson disease
Species: Mus musculus
Database: Alliance of Genome Resources disease annotations
Description: Conditions which feature clinical manifestations resembling primary Parkinson's disease that are caused by a known or suspected condition. Examples include parkinsonism caused by vascular injury, drugs, trauma, toxin exposure, neoplasms, infections and degenerative or hereditary conditions. Clinical features may include bradykinesia, rigidity, parkinsonian gait, and masked facies. In general, tremor is less prominent in secondary parkinsonism than in the primary form. (From Joynt, Clinical Neurology, 1998, Ch38, pp39-42)
Identifier: DOID:13548
Synonyms: atherosclerotic parkinsonism; disorder presenting primarily with parkinsonism; secondary Parkinson's disease; secondary parkinsonism; Secondary Vascular Parkinson's Disease; secondary vascular Parkinson disease
Parent terms: is a Parkinsonism; is a neurodegenerative disease
Evidence codes: IEA electronic annotation

Associated genes (1):
- Ptrhd1 (peptidyl-tRNA hydrolase domain containing 1): implicated via orthology, IEA based on PTRHD1 (Hsa)
